Organism: Danio rerio
Source: Gene Ontology annotations
Aspect: molecular function
Evidence codes: IBA biological aspect of ancestor; IEA electronic annotation

Genes annotated directly (1):
- mylk3: enables, IEA; IBA

Genes annotated directly: enables, IBA (4):
- mylk4a
- mylk4b
- mylk5
- si:dkey-240h12.4 (si:dkey-240h12.4)

GO term: myosin light chain kinase activity
Catalysis of the reaction: ATP + myosin-light-chain = ADP + myosin-light-chain phosphate.
Identifier: GO:0004687
Synonyms: myosin-light-chain kinase activity
Parent terms: is a protein serine/threonine kinase activity
